Organism: Rattus norvegicus
Source: Rat Genome Database disease ontology annotations
Evidence codes: ISO sequence orthology

Genes annotated directly (1):
- Elmo2 (engulfment and cell motility 2): ISO from CTD; ISO from OMIM; ISO from ClinVar PMID:25741868

Disease: Primary Intraosseous Vascular Malformation
Identifier: DOID:9007873
Synonyms: ELMO2-RELATED CONDITION; intraosseous hemangioma; PRIMARY INTRAOSSEOUS VENOUS MALFORMATION; Vascular Malformation Osseous; VMOS; VMPI
Parent terms: is a Vascular Malformations
